Organism: Homo sapiens
Source: Enrichr library Elsevier Pathway Collection
Set type: genes taking part in a curated pathway
Resource: http://www.transgene.ru/disease-pathways/

Genes (34):
- PDPK1 (3-phosphoinositide dependent protein kinase 1)
- PRKCQ (protein kinase C theta)
- PLCG1 (phospholipase C gamma 1)
- MAP2K2 (mitogen-activated protein kinase kinase 2)
- SH2D1B (SH2 domain containing 1B)
- STIM1 (stromal interaction molecule 1)
- ITPR1 (inositol 1,4,5-trisphosphate receptor type 1)
- FOS (Fos proto-oncogene, AP-1 transcription factor subunit)
- RAF1 (Raf-1 proto-oncogene, serine/threonine kinase)
- PRF1 (perforin 1)
- FAS (Fas cell surface death receptor)
- ATP2C1 (ATPase secretory pathway Ca2+ transporting 1)
- PAK1 (p21 (RAC1) activated kinase 1)
- TNF (tumor necrosis factor)
- SLAMF6 (SLAM family member 6)
- CD48 (CD48 molecule)
- SLAMF7 (SLAM family member 7)
- FASLG (Fas ligand)
- RAC1 (Rac family small GTPase 1)
- JUN (Jun proto-oncogene, AP-1 transcription factor subunit)
- MAPK1 (mitogen-activated protein kinase 1)
- LAT (linker for activation of T cells)
- CASP3 (caspase 3)
- CSF2 (colony stimulating factor 2)
- FYN (FYN proto-oncogene, Src family tyrosine kinase)
- IFNG (interferon gamma)
- SH2D1A (SH2 domain containing 1A)
- MAPK3 (mitogen-activated protein kinase 3)
- SH3BP2 (SH3 domain binding protein 2)
- NFATC2 (nuclear factor of activated T cells 2)
- IL2 (interleukin 2)
- VAV1 (vav guanine nucleotide exchange factor 1)
- MAP2K1 (mitogen-activated protein kinase kinase 1)
- CD244 (CD244 molecule)

Set: Natural Killer Cell Activation through ITSM-Containing Receptors
